# Nod Like Receptor NLR Signaling WP288

Organism: Homo sapiens
Source: Enrichr library WikiPathways 2024 Human
Set type: genes taking part in a curated pathway
Resource: https://www.wikipathways.org/

Genes (9):
MAP3K7, CD40, RELA, IKBKB, ERBIN, EPHB2, MAPK8, CHUK, IKBKG
